Pantherophis bairdi: curated Gene Ontology annotations
Source: UniProt-GOA
Evidence codes: ISS sequence or structural similarity

mitochondrial inner membrane (cellular component, GO:0005743)
- MT-CYB (Cytochrome b): located in, ISS
